actin filament-based transport
Homo sapiens, Harmonizome dataset GO Biological Process Annotations 2023

Link: http://amigo.geneontology.org/amigo/term/GO_0099515
Set type: biological process
Association: gene-biological process associations from curated gene annotations
Measurement: association by literature curation

Genes (21):
- ACTN4 (actinin alpha 4)
- FNBP1L (formin binding protein 1 like)
- MYO15A (myosin XVA)
- MYO19 (myosin XIX)
- MYO1A (myosin IA)
- MYO1B (myosin IB)
- MYO1C (myosin IC)
- MYO1D (myosin ID)
- MYO1E (myosin IE)
- MYO1F (myosin IF)
- MYO1G (myosin IG)
- MYO1H (myosin IH)
- MYO5A (myosin VA)
- MYO5B (myosin VB)
- MYO5C (myosin VC)
- MYO6 (myosin VI)
- MYO7A (myosin VIIA)
- MYO7B (myosin VIIB)
- SUN2 (Sad1 and UNC84 domain containing 2)
- SYNE2 (spectrin repeat containing nuclear envelope protein 2)
- WASL (WASP like actin nucleation promoting factor)
